# phosphatidate cytidylyltransferase activity

Organism: Saccharomyces cerevisiae S288C
Source: Gene Ontology annotations
Aspect: molecular function
Evidence codes: IBA biological aspect of ancestor; IDA direct assay; IEA electronic annotation; IMP mutant phenotype; RCA reviewed computational analysis

Catalysis of the reaction: CTP + phosphatidate = diphosphate + CDP-diacylglycerol.

Genes annotated directly (2):
- CDS1 (phosphatidate cytidylyltransferase): enables, IDA PMID:8557688; IEA; IBA; RCA (part of phospholipid biosynthetic process; occurs in cytosol; has input hydron; has input 1,2-diacyl-sn-glycerol 3-phosphate; has input CTP(4-)); 1 more
- TAM41 (putative phosphatidate cytidylyltransferase): enables, IDA PMID:23623749; IMP PMID:23623749; IEA; IBA

Identifier: GO:0004605
Synonyms: CDP-diacylglycerol synthase activity; CDP-diglyceride diphosphorylase activity; CDP-diglyceride pyrophosphorylase activity; CDP-diglyceride synthase activity
Parent terms: is a cytidylyltransferase activity
